ABaraaapap
Caenorhabditis elegans, WormBase anatomy annotations

embryonic cell

Identifier: WBbt:0005971
Parent terms: is a embryonic cell

Genes expressed here (4):
- egl-18 (Putative transcription factor egl-18): WBPaper00004833
- elt-6 (Transcription factor elt-6): WBPaper00004833
- hcp-3 (Histone H3-like centromeric protein hcp-3): uncertain, WBPaper00005281
- nhr-2 (Nuclear hormone receptor family member nhr-2): uncertain, WBPaper00002779

Genes expressed here: WBPaper00040986 (11):
rad-54.L2, pha-4, nhr-49, zip-8, eor-1, R144.3, C25D7.10, ceh-21, fkh-4, dhhc-10, myrf-2
